# Pyruvate-1 iModulon

Organism: Escherichia coli K-12 MG1655
Source: iModulonDB, dataset precise1k
Method: independent component analysis of an RNA expression compendium
Expression variance explained: 0.24%

Member genes:
- aceE (b0114): pyruvate dehydrogenase E1 component [Nucleotide transport and metabolism]
- aceF (b0115): pyruvate dehydrogenase, E2 subunit [Nucleotide transport and metabolism]
- mqo (b2210): malate:quinone oxidoreductase [Energy production and conversion]
- yjiA (b4352): P-loop guanosine triphosphatase [Function unknown]
- yjiX (b4353): conserved protein YjiX [Function unknown]
- btsT (b4354): pyruvate:H(+) symporter [Signal transduction mechanisms]

Regulator: BtsR
Function: Pyruvate sensing, transport, and catabolism under nutrient limitation
Category: Uncharacterized
Overlap with the known regulon: precision 50%, recall 20%
